olefinic compound metabolic process
Homo sapiens, Gene Ontology annotations

The chemical reactions and pathways involving an olefinic compound, any compound which contains a carbon-carbon double bond (aka C=C).

Identifier: GO:0120254
Synonyms: alkene substituted compound metabolic process; alkene substituted compound metabolism
Parent terms: is a metabolic process
Child terms with annotated genes: arachidonate metabolic process (61); aldosterone metabolic process (4); cortisol metabolic process (7); alpha-linolenic acid metabolic process (10); progesterone metabolic process (12); retinol metabolic process (56); retinal metabolic process (17); linoleic acid metabolic process (19); olefinic compound biosynthetic process (13); olefinic compound catabolic process (1); olefin metabolic process (2)
Aspect: biological process
Evidence codes: IEA electronic annotation

Genes annotated directly: involved in, IEA (5):
CYP1B1, CYP21A2, CYP1A1, CYP1A2, CYP17A1

Further genes annotated to more specific terms (145):
ABCA4, ABCD1, ABHD12, ABHD6, ACAA1, ACOT8, ADH1A, ADH1B, ADH1C, ADH4, ADH6, ADH7, AKR1B1, AKR1B10, AKR1B15, AKR1C1, AKR1C2, AKR1C3, AKR1C4, ALDH1A1, ALDH1A2, ALDH1A3, ALDH8A1, ALOX12, ALOX12B,
ALOX15, ALOX15B, ALOX5, ALOXE3, AWAT1, AWAT2, BCO1, BCO2, CACNA1H, CEL, CES1, CES1P1, CES2, CTHRC1, CYP11A1, CYP11B1, CYP11B2, CYP27C1, CYP2A13, CYP2A6, CYP2A7, CYP2B6, CYP2C18, CYP2C19, CYP2C8,
CYP2C9, CYP2D6, CYP2D7, CYP2E1, CYP2F1, CYP2J2, CYP2S1, CYP2U1, CYP3A4, CYP3A5, CYP3A7, CYP46A1, CYP4A11, CYP4A22, CYP4F11, CYP4F12, CYP4F2, CYP4F3, CYP4F8, CYP4Z1, DAGLA, DAGLB, DGAT1, DGAT2, DHRS3,
DHRS4, DHRS4L1, DHRS4L2, DHRS7, DHRS9, EDNRB, ELOVL1, ELOVL2, ELOVL3, ELOVL5, EPHX1, EPHX2, FAAH, FAAH2, FADS1, FADS2, FSHB, GPX1, GPX4, GRIN1, GSTA1, GSTM2, GSTP1, HPGDS, HSD11B2,
HSD17B1, HSD17B3, HSD17B6, HSD3B1, LHB, LIPE, LRAT, MGLL, MGST3, MOGAT3, PLA2G10, PLA2G2F, PLA2G4A, PLA2G4B, PLA2G4C, PLB1, PNLIP, PNPLA2, PNPLA4, PNPLA8, PRXL2B, PTGDS, PTGES, PTGES2, PTGES3,
PTGIS, PTGS1, PTGS2, RBP4, RDH10, RDH11, RDH12, RDH13, RDH14, RDH16, RDH5, RDH8, RETSAT, RPE65, SCP2, SDR16C5, SDR9C7, SIGMAR1, SRD5A1, SRD5A2
